GO0005853 eukaryotic translation elongation factor 1 complex
Homo sapiens, miEAA, miRWalk GO mature

microRNAs (50):
hsa-miR-296-3p hsa-miR-30e-5p hsa-let-7f-5p hsa-miR-155-5p hsa-miR-497-5p hsa-miR-501-5p hsa-miR-339-5p hsa-miR-16-5p hsa-miR-423-3p hsa-miR-197-3p hsa-miR-125b-5p hsa-let-7b-5p hsa-miR-652-3p hsa-miR-324-3p hsa-miR-92a-3p hsa-miR-185-5p hsa-miR-25-3p hsa-miR-1260b hsa-miR-26a-5p hsa-miR-484 hsa-miR-26b-5p hsa-miR-93-5p hsa-miR-18a-5p hsa-miR-221-3p hsa-miR-17-5p
hsa-miR-106b-5p hsa-miR-455-3p hsa-miR-30c-5p hsa-let-7g-5p hsa-miR-505-3p hsa-miR-615-3p hsa-miR-877-5p hsa-miR-361-3p hsa-miR-24-3p hsa-miR-421 hsa-miR-149-5p hsa-miR-100-5p hsa-miR-93-3p hsa-miR-15b-5p hsa-miR-378a-3p hsa-miR-215-5p hsa-miR-1226-3p hsa-miR-30a-5p hsa-miR-125a-5p hsa-miR-192-5p hsa-miR-186-5p hsa-miR-342-3p hsa-miR-23b-3p hsa-miR-96-5p hsa-miR-340-3p
